Cell type: T cell, Rectum
Species: Homo sapiens
Database: CellMarker 2.0
Cell Ontology: CL:0000084
Papers: Single-Cell Transcriptional Survey of Ileal-Anal Pouch Immune Cells From Ulcerative Colitis Patients. Gastroenterology 2020 (PMID 33359089)
Tissue: Rectum
Condition: normal

Marker genes (7):
- CCL5 (C-C motif chemokine ligand 5): experiment (PMID 33359089)
- CD3D (CD3 delta subunit of T-cell receptor complex): experiment (PMID 33359089)
- CD3G (CD3 gamma subunit of T-cell receptor complex): experiment (PMID 33359089)
- CD4 (CD4 molecule): experiment (PMID 33359089)
- CD8A (CD8 subunit alpha): experiment (PMID 33359089)
- IFNG (interferon gamma): experiment (PMID 33359089)
- IL7R (interleukin 7 receptor): experiment (PMID 33359089)
